Compound: GB1490
Species: Homo sapiens
Database: Probes & Drugs

Targets (6):
- CG-1B: biochemical pActivity 5.01
- LGALS1 (galectin 1): biochemical pActivity 6.39
- LGALS3 (galectin 3): biochemical pActivity 4.88
- LGALS7 (galectin 7): biochemical pActivity 4.22
- LGALS8 (galectin 8): biochemical pActivity 4.19
- LGALS9 (galectin 9): biochemical pActivity 4.72
